# PMC9538974-JCB 202111137 TableS3.xlsx-AD16 EX527 Up Genes GO BP-Unnamed 73

Organism: Homo sapiens
Source: Enrichr library Rummagene signatures
Set type: gene sets mined from supplementary tables of open-access papers
Resource: https://rummagene.com/

Labelled up (20):
ACSL3, ARHGAP35, CLASP1, DLC1, DSP, ENPP1, FN1, FRMD5, ITPR1, KDR, MAP2K2, MAP4K4, NOTCH2, NRP2, NTN1, SDC4, SHMT2, SREBF1, TRPM7, UNC5B

Study: PMC9538974
